chromosome, telomeric repeat region
Macaca mulatta, Gene Ontology annotations

A complex of DNA and protein that seals the end of a chromosome. The telomeric repeat DNA consists of simple tandemly repeated sequences specific for each species. Typically one strand is G-rich and the other C-rich. The G-rich strand forms a 3'-terminal overhang, the length of which varies with species. The single strand overhang is bound by a variety of proteins, including telomere capping proteins that bind to the single-stranded DNA and seal the telomeric loop.

Identifier: GO:0140445
Parent terms: is a chromosome, telomeric region
Child terms with annotated genes: telomere cap complex (11)
Aspect: cellular component
Evidence codes: IBA biological aspect of ancestor; IEA electronic annotation

Genes annotated directly (2):
- RAD17 (RAD17 checkpoint clamp loader component): is active in, IBA
- RIF1 (replication timing regulatory factor 1): is active in, IBA; IEA

Further genes annotated to more specific terms (11):
ACD, CDK3, CTC1, POT1, STN1, TEN1, TERB1, TERF1, TERF2, TERF2IP, TINF2
